PC(22:5(4Z,7Z,10Z,13Z,16Z)/20:5(5Z,8Z,11Z,14Z,17Z))
Homo sapiens, Harmonizome dataset HMDB Metabolites of Enzymes

Link: http://www.hmdb.ca/metabolites/HMDB08675
Set type: metabolite
Association: protein-metabolite associations by manual literature curation
Measurement: association by literature curation

Genes (77):
PLA2G12B ABCB4 ATP8B4 PLA2G2D PLSCR3 PLA2G2E PLA2G4B CHKA PLA2G1B LRAT ATP11C PITPNA PCYT1B SGMS1 ATP10B CHPT1 PTDSS1 PLTP PLSCR2 PCTP APOA5 PLA2G4E ATP11A LPCAT3 PCYT1A
PEMT PLSCR1 PLA2G4F BDH1 SCGB1A1 ATP9A LYPLA1 SGMS2 PLD2 PLA2G2C ATP10D PLSCR4 PITPNB MOGAT2 PLCD3 PNPLA6 PLA2G10 PEBP4 LPCAT1 PITPNM3 ATP8B3 PLD6 PLA2G2A ATP8B2 PLA2G12A
PLD1 PLA2G3 PLA2G15 PLD3 LCAT ATP8A2 PLB1 PLA2G5 PLA2G4D ATP8B1 ATP10A PLA2G6 PITPNM1 PLA2G2F PLSCR5 ATP8A1 ATP11B PLA2G4C LYPLA2 LPCAT2 PEBP1 CLC PITPNM2 PLA2G4A ARFGAP1
CEPT1 PLD4
